# glomus tumor

Organism: Xenopus tropicalis
Source: Alliance of Genome Resources disease annotations
Evidence codes: IEA electronic annotation

A hemangiopericytic tumor that is a mesenchymal neoplasm composed of cells that closely resemble the modified smooth muscle cells of the normal glomus body.

Associated genes (1):
- glmn (glomulin, FKBP associated protein): implicated via orthology, IEA based on GLMN (Hsa)

Identifier: DOID:2431
Synonyms: Glomangioma; Glomangiomas; glomus neoplasm; Glomus Tumors; glomus tumour
Parent terms: is a hemangiopericytic tumor; is a Vascular Tissue Neoplasms
Child terms with annotated genes: glomangioma (1)
